# TG(18:3(6Z,9Z,12Z)/22:1(13Z)/18:3(6Z,9Z,12Z))

Organism: Homo sapiens
Source: Harmonizome dataset HMDB Metabolites of Enzymes
Set type: metabolite
Association: protein-metabolite associations by manual literature curation
Measurement: association by literature curation

Genes (34):
APOA1, APOA4, APOA5, APOB, APOC3, APOE, CD36, CEL, CES1, CETP, CPT1A, CPT1B, CPT2, DGAT1, DGAT2, LIPA, LIPC, LIPE, LIPF, LIPG, LPL, MGLL, MOGAT1, MOGAT2, MOGAT3,
MTTP, P4HB, PLB1, PNLIP, PNLIPRP1, PNLIPRP2, PNPLA3, PNPLA4, SLC27A1

Link: http://www.hmdb.ca/metabolites/HMDB53027
